Oligodendrocyte, Nucleus accumbens
Mus musculus, CellMarker 2.0

Cell Ontology: CL:0000128
Papers: Decoding molecular and cellular heterogeneity of mouse nucleus accumbens. Nature neuroscience 2021 (PMID 34663959)
Tissue: Nucleus accumbens
Condition: normal

Marker genes (1):
- Mobp (myelin-associated oligodendrocytic basic protein): experiment (PMID 34663959)
